Gene list: PMC3766266-1476-4598-12-70-S2.xlsx-Versteeg GNB-GN up-Gene ID
Species: Homo sapiens
Database: Enrichr library Rummagene signatures
Study: PMC3766266
Set type: gene sets mined from supplementary tables of open-access papers
Resource: https://rummagene.com/

Labelled up (915):
AASDH, AASS, ABCA1, ABCA6, ABCA8, ABCA9, ABCD3, ABCG2, ABRAXAS1, ACOT9, ACOX2, ACSS3, ADAM10, ADAM9, ADGRD1, ADGRG6, ADGRL4, ADHFE1, AFAP1L2, AGPS, AGTRAP, AHNAK, AHR, AJUBA, ALDH1A1,
ALDH3B1, ALPK1, ANG, ANGEL1, ANGPTL7, ANK3, ANKRD10, ANKRD28, ANKRD40, ANTXR1, ANTXR2, ANXA11, ANXA3, ANXA4, AP1S2, APOBEC3B, APOBEC3D, APOBEC3F, APOBEC3G, APOBEC3H, APOL6, APPL1, AQP1, ARF6, ARFIP1,
ARHGAP12, ARHGAP15, ARHGAP18, ARHGAP5, ARHGAP6, ARHGEF10, ARHGEF2, ARHGEF26, ARHGEF6, ARRDC4, ARSK, ASPA, ASPH, ATF1, ATM, BACE2, BACH1, BBS12, BCAS1, BHLHE40, BLOC1S4, BMP2K, BNIP3L, BST1, BST2,
BTBD7, BTC, BTG2, C1RL, C2CD2, C5, CAB39L, CACNA2D4, CADM2, CALD1, CALHM5, CALU, CAPN3, CAPN7, CARD10, CARD6, CARHSP1, CASP4, CASP5, CASP7, CAT, CAV2, CAVIN1, CAVIN3, CBFB,
CBR1, CBR3, CCDC174, CCDC50, CCDC8, CCDC9B, CCL8, CCND2, CD109, CDC40, CDC42EP5, CDC50B, CDK9, CDKL1, CELF2, CEP20, CFH, CFI, CFLAR, CGGBP1, CHD7, CHPT1, CHURC1, CHURC1-FNTB, CIITA,
CLDN11, CLDN5, CLDND1, CLEC10A, CLEC7A, CLIC4, CLK4, CLMP, CLN5, CMTM5, CMYA5, CNKSR3, CNTLN, COBL, COL12A1, COL14A1, COL5A2, COL8A1, COL9A3, COLEC12, COLGALT1, COMT, CPED1, CPQ, CPSF2,
CREB3L2, CRTAP, CRYBG3, CSGALNACT2, CTDSP1, CTDSP2, CTDSPL2, CTNNA1, CTNNAL1, CTSC, CTSO, CUBN, CUL4B, CYB5R2, CYBRD1, CYP1B1, CYP20A1, CYP2U1, CYP39A1, DAD1, DCTN5, DCUN1D1, DDB2, DDIT4L, DDR2,
DDX3X, DDX60, DENND3, DENND4C, DENND6A, DEPDC7, DESI2, DHFR, DHFR2, DHH, DLG1, DLX1, DMD, DNAJC21, DOCK5, DPY19L3, DPY19L4, DPYD, DSE, DTWD1, DUSP6, EAPP, EBF2, EEA1, EFCAB14,
EFEMP2, EFS, EGLN1, EGR2, EHBP1, EHBP1L1, EHD4, EIF2S3, EIF2S3B, ELF1, ELK3, ELOVL1, EMP3, EPB41L2, EPHA3, EPS8, ERBB2, ERBB3, ERBIN, ERGIC2, ERLIN1, ETV1, EVA1C, EVC, EXD2,
EXOC5, FA2H, FAM120A, FAR1, FAS, FBXL4, FBXO17, FBXO28, FER, FERMT2, FGD4, FGF2, FGF7, FGFR1OP2, FIGN, FKBP14, FKBP7, FLNB, FMO2, FN1, FNDC3B, FNTB, FOXD3, FREM2, FRMD3,
FRMD4B, FRYL, FUT8, FXYD1, FYCO1, FZD1, FZD2, FZD6, GAB1, GABPA, GABRE, GALC, GALK2, GALNT10, GALNT2, GALNT4, GALNT7, GANC, GART, GAS2L3, GAS7, GASK1B, GATM, GBP1, GBP2,
GBP3, GDI2, GEMIN8, GFRA1, GIPC2, GJB2, GLCE, GLI3, GLIPR2, GLIS3, GLT8D2, GLTP, GLUD1, GLUD2, GMFB, GNG12, GNG2, GNRH1, GPATCH2L, GPC3, GPD2, GPR137B, GPR155, GPX8, GRAMD2B,
GRK5, GRTP1, GSAP, GSN, GULP1, GXYLT1, GXYLT2, H2AC4, H2AC8, H2AJ, H2BC13, HACD2, HAS2, HBP1, HEATR5A, HECTD1, HEPH, HES1, HFE, HILPDA, HIPK3, HLA-DMA, HLA-DOA, HMG20B, HMGA2,
HMGN5, HNRNPH2, HOMER3, HOXB3, HOXB7, HSPB2, HSPG2, HYCC1, ICE2, ID3, IFI35, IFIH1, IFIT2, IFIT3, IFITM1, IFITM2, IFITM3, IFNAR1, IFNAR2, IFNGR1, IFNGR2, IGFBP6, IKBKB, IL17RA, IL1R1,
IL6R, IL6ST, INPP5A, INSC, IQGAP1, ITGA2, ITGA6, ITGB4, ITGB8, ITPR1, ITPR3, ITPRID2, ITPRIPL2, ITSN1, JAK2, KANK2, KAT2B, KCNE4, KCNK2, KCTD12, KCTD18, KCTD20, KCTD9, KDELR3, KDM6A,
KHNYN, KIAA1755, KIF16B, KIF5B, KIRREL1, KITLG, KLF3, KLF6, KLHL5, KRCC1, KTN1, KYAT3, L1TD1, L3HYPDH, LAMA4, LAMC1, LAMP2, LAP3, LAPTM4A, LDAF1, LEPR, LGALS3, LGI4, LGR4, LIMA1,
LIMD1, LIX1L, LMO4, LOXL3, LOXL4, LPAR1, LPCAT2, LPP, LRCH3, LRMDA, LRRC58, LRRCC1, LRRK2, LRRN4CL, LSM14A, LTBP4, LTBR, LY6E, LZTS1, MAF, MAGOH, MAML2, MAN1A2, MAN2A1, MANEA,
MAP3K1, MAP3K20, MAP4K5, MAPK1, MAPK14, MAPKAPK2, MARCHF7, MAX, MBD2, MBNL1, MBNL2, MBOAT1, MCL1, MCTP1, MDFIC, MED28, MEF2A, MEF2C, MEGF9, MET, MID1, MILR1, MIMS2, MIPOL1, MIS18BP1,
MKLN1, MLKL, MMP28, MNDA, MOB1A, MOB3C, MORC4, MOSPD1, MOSPD2, MOV10, MPST, MR1, MSRB3, MT1X, MT2A, MTAP, MTMR10, MTRR, MVB12A, MXD4, MYO15B, MYO1E, MYOF, NAALADL1, NAB1,
NABP1, NACC2, NAPEPLD, NBEAL1, NBN, NCK1, NDP, NDRG2, NECTIN2, NEDD1, NEDD4, NEGR1, NEK3, NEK6, NEK7, NEK9, NFE2L2, NFIA, NFX1, NHERF1, NIBAN1, NIBAN2, NID2, NLRX1, NMI,
NNMT, NOD1, NOSTRIN, NR1H3, NR3C1, NRP2, NRXN3, NSMAF, NUDT21, NUDT3, NUMB, NXPE3, NXT2, OAF, OCLN, OGN, OSBPL11, OSGIN2, OSMR, OSR2, OTUD7B, P2RX7, P2RY12, PALLD, PALM2AKAP2,
PALMD, PAMR1, PAPSS2, PAQR6, PAQR8, PARD3B, PARP10, PARP14, PARP4, PATL1, PAXBP1, PCBP2, PCGF5, PCTP, PDE5A, PDE8A, PDGFC, PDGFRL, PDK4, PDZRN3, PHF11, PHLDA1, PHLDB2, PHYHD1, PI16,
PIK3AP1, PIK3C2A, PIP5K1A, PIWIL4, PKD2, PKN2, PKP2, PLA2R1, PLAC9, PLCE1, PLEC, PLEKHA2, PLEKHA4, PLEKHA7, PLEKHF2, PLOD2, PLS3, PLSCR1, PLSCR4, PML, POC1B-GALNT4, POLDIP3, POLK, POLR2F, PPARA,
PPFIBP1, PPIL3, PPP1R12B, PPP1R3B, PRDM16, PRKD1, PRKD3, PROS1, PRPF40A, PSEN1, PSENEN, PSMB7, PTAR1, PTBP3, PTEN, PTK2, PTPN12, PTPN13, PTPN21, PTPRJ, PTTG1IP, PXDC1, PYGL, PYHIN1, PYROXD2,
QKI, QTMAN, RAB13, RAB34, RAB38, RAB8A, RAB8B, RAB9A, RAD54B, RALB, RAP2B, RASEF, RASGEF1A, RASSF1, RASSF4, RASSF8, RB1, RBM12B, RBM17, RBM25, RBM39, RBM41, RBM5, RCAN1, RCBTB2,
RDH10, RECQL, REEP3, RELL1, RFTN2, RGL1, RHBDF1, RHOBTB3, RHOC, RHOJ, RIGI, RIN2, RMDN1, RNASE4, RNF114, RNF115, RNF13, RNF135, RNF217, ROR1, RPS6KA3, RRAS, RSRP1, RSU1, RTP4,
RUNX2, RXRA, RYK, S100A10, S100A11, S100A16, S100A6, S1PR3, SAMD5, SAMD9L, SAMHD1, SAV1, SBSPON, SCAF11, SCARB2, SCIN, SCN7A, SEL1L, SEMA3B, SEPSECS, SERPINF1, SERPINH1, SERTAD3, SFT2D3, SGCB,
SGMS1, SH3BGRL, SH3D19, SH3PXD2A, SHISA3, SHMT1, SHROOM3, SKAP2, SKP2, SLAIN2, SLC15A3, SLC16A4, SLC22A16, SLC24A1, SLC25A21, SLC25A37, SLC25A43, SLC27A1, SLC30A1, SLC35D2, SLC44A1, SLC4A7, SLC66A3, SLC9A9, SLCO2B1,
SLF2, SLFN11, SLFN12, SLFN12L, SLFN13, SLFN5, SLITRK2, SMAD5, SMC5, SMOX, SNAP23, SNED1, SNRNP48, SNRPD3, SNTB1, SNTB2, SNX13, SNX33, SOD2, SORBS1, SOS2, SOX2, SOX5, SOX9, SP1,
SP100, SPATA13, SPATA22, SPATA6, SPECC1, SPHK1, SPRED1, SPTBN1, SPTLC2, SREK1, SRGAP2, SRPX, SRPX2, SRSF5, SS18, SSPN, ST6GALNAC2, STAG1, STARD13, STAT2, STAT6, STEAP4, STK3, STON1, STON1-GTF2A1L,
SUCLG2, SULT1C3, SULT1C4, SYNE3, SYNJ2BP, SYNPO2, SYPL1, SYTL2, SZRD1, TAB2, TAB3, TACC1, TANC1, TAX1BP3, TBC1D12, TBC1D8B, TC2N, TCEA3, TCIM, TCIRG1, TEAD2, TENT2, TEP1, TERF1, TFAP2A,
TFPI, TGFBI, TGFBR2, TGIF1, TGS1, THBS3, TIMP3, TLE1, TLR1, TLR3, TLR4, TM9SF3, TMBIM4, TMCO4, TMED10, TMED5, TMEM132B, TMEM139, TMEM140, TMEM165, TMEM168, TMEM200B, TMEM260, TMEM39A, TMEM43,
TMEM47, TMEM50B, TMEM64, TMOD2, TMX1, TNFAIP6, TNFRSF10A, TNFRSF10B, TNFRSF10C, TNFRSF10D, TNFRSF12A, TNFRSF19, TNFRSF1A, TNFSF10, TNS3, TOR1AIP1, TPBG, TPM4, TPR, TRAK2, TRAM1, TRDMT1, TRIM14, TRIM21, TRIM38,
TRIM56, TRIM6, TRIOBP, TRIP10, TRIP11, TRIP6, TRPS1, TSLIG3C, TSPAN6, TSPO, TST, TTC23, TTLL3, TULP3, TWF1, TWSG1, UBA7, UBE2A, UBE2D3, UBXN2A, UBXN4, UEVLD, UFL1, UGCG, UGDH,
UGT8, UNC93B1, USO1, USP1, USP10, USP16, USP25, USP40, USP53, UTRN, VAMP3, VAMP5, VANGL1, VGLL3, VIT, VMP1, VPS13B, VPS26C, WAPL, WASHC4, WBP2NL, WSB1, WWC2, WWP1, WWTR1,
XAF1, YAP1, YBX3, ZBTB44, ZBTB47, ZCCHC24, ZEB2, ZFX, ZFYVE1, ZFYVE21, ZHX1, ZMAT1, ZMYM6, ZMYND11, ZNF117, ZNF160, ZNF219, ZNF22, ZNF24, ZNF274, ZNF347, ZNF383, ZNF436, ZNF490, ZNF516,
ZNF595, ZNF607, ZNF641, ZNF665, ZNF708, ZNF716, ZNF718, ZNF726, ZNF728, ZNF732, ZNF800, ZNF90, ZNRF2, ZRANB2, ZSWIM6
